Gene list: rpl3
Organism: Homo sapiens
Source: Harmonizome dataset GeneRIF Biological Term Annotations
Set type: biological term
Association: gene-biological term associations from literature-supported statements describing functions of genes
Measurement: association by literature curation
ribosomal protein L3. Ribosomes, the complexes that catalyze protein synthesis, consist of a small 40S subunit and a large 60S subunit. Together these subunits are composed of 4 RNA species and approximately 80 structurally distinct proteins. This gene encodes a ribosomal protein that is a component of the 60S subunit. The protein belongs to the L3P family of ribosomal proteins and it is located in the cytoplasm. The protein can bind to the HIV-1 TAR mRNA, and it has been suggested that the protein contributes to tat-mediated transactivation. This gene is co-transcribed with several small nucleolar RNA genes, which are located in several of this gene's introns. Alternate transcriptional splice variants, encoding different isoforms, have been characterized. As is typical for genes encoding ribosomal proteins, there are multiple processed pseudogenes of this gene dispersed through the genome. [provided by RefSeq, Jul 2008] (NCBI Entrez Gene Database, 6122)

Genes (4):
- HNRNPH1 (heterogeneous nuclear ribonucleoprotein H1)
- KHSRP (KH-type splicing regulatory protein)
- RPL3 (ribosomal protein L3)
- NPM1 (nucleophosmin 1)
